# Global Developmental Delay, Lung Cysts, Overgrowth, and Wilms Tumor

Organism: Rattus norvegicus
Source: Rat Genome Database disease ontology annotations
Evidence codes: ISO sequence orthology

Genes annotated directly (1):
- Dicer1 (dicer 1 ribonuclease III): ISO from OMIM; ISO from ClinVar PMID:16199547

Identifier: DOID:9005606
Synonyms: GLOBAL DEVELOPMENTAL DELAY - LUNG CYSTS - OVERGROWTH - WILMS TUMOR SYNDROME; GLOW; GLOW syndrome; GLOW syndrome, somatic mosaic
Parent terms: is a nephroblastoma; is a syndrome; is a Cysts; is a Developmental Disabilities
